Relations of Homo sapiens FAM168A in curated interaction databases, through Pathway Commons

FAM168A interacts with ABRAXAS2 (BioGRID) [PMID 33961781]; AKT1 (BioGRID) [PMID 34941261]; ALKBH4 (IntAct/BioGRID) [PMID 32296183]; AMOT (BioGRID) [PMID 33961781]; AMOTL1 (BioGRID) [PMID 33961781]; AMOTL2 (BioGRID) [PMID 33961781]; ARID1B (BioGRID) [PMID 33961781]; ARRDC1 (BioGRID) [PMID 33961781]; ASB6 (BioGRID) [PMID 33961781]; ATXN1 (IntAct/BioGRID) [PMID 32296183]; ATXN1L (IntAct/BioGRID) [PMID 32296183]; BABAM1 (BioGRID) [PMID 33961781]; BABAM2 (BioGRID) [PMID 33961781]; BAG3 (BioGRID) [PMID 23824909]; BOLL (IntAct/BioGRID) [PMID 32296183]; BTRC (BioGRID) [PMID 36199071]; C10orf55 (IntAct/BioGRID) [PMID 32296183]; C1orf94 (IntAct/BioGRID) [PMID 25416956]; CALCOCO2 (IntAct/BioGRID) [PMID 25416956]; CAMK2A (IntAct/BioGRID) [PMID 32296183]; CCDC85C (BioGRID) [PMID 33961781]; CPSF6 (BioGRID) [PMID 33961781]; DAB1 (IntAct/BioGRID) [PMID 25416956]; DAZAP2 (IntAct/BioGRID) [PMID 25416956, 32296183]; DCUN1D1 (IntAct/BioGRID) [PMID 32296183].
FAM168A interacts with DGCR2 (BioGRID) [PMID 33961781]; DTX2 (IntAct/BioGRID) [PMID 25416956, 32296183]; DVL2 (BioGRID) [PMID 33961781]; EGLN3 (BioGRID) [PMID 26972000]; EPN2 (IntAct/BioGRID) [PMID 32296183]; EPN3 (IntAct/BioGRID) [PMID 32296183]; ESR2 (BioGRID) [PMID 29509190]; EWSR1 (BioGRID) [PMID 24999758]; FAM168B (IntAct/BioGRID) [PMID 32296183]; FBXO11 (BioGRID) [PMID 33961781]; FBXO6 (IntAct/BioGRID) [PMID 26186194, 28514442, 33961781]; FBXW5 (IntAct/BioGRID) [PMID 21516116]; GPN1 (BioGRID) [PMID 33961781]; GPN3 (BioGRID) [PMID 33961781]; HGS (IntAct/BioGRID) [PMID 26871637, 32296183]; HIP1 (IntAct/BioGRID) [PMID 32296183]; HNRNPH1 (BioGRID) [PMID 26760575]; HNRNPL (BioGRID) [PMID 28611215]; HR (IntAct/BioGRID) [PMID 32296183]; KLHL42 (IntAct/BioGRID) [PMID 25416956]; KRTAP19-1 (IntAct/BioGRID) [PMID 32296183]; KRTAP19-5 (IntAct/BioGRID) [PMID 32296183]; KRTAP19-7 (IntAct/BioGRID) [PMID 32296183]; KRTAP3-1 (IntAct/BioGRID) [PMID 32296183]; KRTAP3-3 (IntAct/BioGRID) [PMID 32296183].
FAM168A interacts with KRTAP6-2 (IntAct/BioGRID) [PMID 32296183]; KRTAP7-1 (IntAct/BioGRID) [PMID 32296183]; KRTAP8-1 (IntAct/BioGRID) [PMID 32296183]; LASP1 (IntAct/BioGRID) [PMID 32296183]; LATS1 (BioGRID) [PMID 33961781]; LRP12 (BioGRID) [PMID 33961781]; MCM2 (BioGRID) [PMID 25963833]; MEIS2 (IntAct/BioGRID) [PMID 32296183]; MOV10 (BioGRID) [PMID 22658674]; MYC (BioGRID) [PMID 35013218]; MYCN (BioGRID) [PMID 35013218]; MYZAP (BioGRID) [PMID 33961781]; NAF1 (IntAct/BioGRID) [PMID 25416956, 32296183]; NCBP3 (IntAct) [PMID 32960270]; NDFIP1 (BioGRID) [PMID 33961781]; NDFIP2 (BioGRID) [PMID 33961781]; NFYC (IntAct/BioGRID) [PMID 32296183]; OTUB2 (IntAct/BioGRID) [PMID 21516116, 25416956, 31515488, 32296183]; OTUD7B (BioGRID) [PMID 33961781]; OTULIN (IntAct/BioGRID) [PMID 25416956, 32296183]; PATZ1 (IntAct/BioGRID) [PMID 32296183]; PEF1 (IntAct/BioGRID) [PMID 32296183]; PITX1 (IntAct/BioGRID) [PMID 32296183]; PLEKHB2 (IntAct/BioGRID) [PMID 32296183]; PLSCR1 (BioGRID) [PMID 33961781].
FAM168A interacts with POLR2A (BioGRID) [PMID 33961781]; POLR2B (BioGRID) [PMID 33961781]; POLR2C (BioGRID) [PMID 33961781]; POLR2D (BioGRID) [PMID 33961781]; POLR2G (BioGRID) [PMID 33961781]; POLR2I (BioGRID) [PMID 33961781]; POLR2J (BioGRID) [PMID 33961781]; POLR2L (BioGRID) [PMID 33961781]; POLR2M (BioGRID) [PMID 33961781]; PROP1 (IntAct/BioGRID) [PMID 32296183]; PRR20A (BioGRID) [PMID 25416956, 32296183]; PRR20B (BioGRID) [PMID 25416956, 32296183]; PRR20C (IntAct/BioGRID) [PMID 25416956, 32296183]; PRR20D (IntAct/BioGRID) [PMID 25416956, 32296183]; PRR20E (BioGRID) [PMID 25416956, 32296183]; PSORS1C1 (IntAct/BioGRID) [PMID 32296183]; R3HDM2 (IntAct/BioGRID) [PMID 25416956]; RBFOX1 (IntAct/BioGRID) [PMID 24722188, 32296183]; RBPMS (IntAct/BioGRID) [PMID 25416956, 32296183]; RBPMS2 (IntAct/BioGRID) [PMID 32296183]; RC3H1 (BioGRID) [PMID 33961781]; RECQL5 (BioGRID) [PMID 33961781]; RHOXF2 (IntAct/BioGRID) [PMID 32296183]; RNF216 (IntAct/BioGRID) [PMID 32296183]; RPAP2 (BioGRID) [PMID 33961781].
FAM168A interacts with RPS27A (IntAct/BioGRID) [PMID 32296183]; SART3 (BioGRID) [PMID 33961781]; SECISBP2 (IntAct/BioGRID) [PMID 32296183]; SF1 (IntAct/BioGRID) [PMID 25416956, 31515488]; SMAP2 (IntAct/BioGRID) [PMID 25416956]; SMARCD1 (BioGRID) [PMID 33961781]; SMARCD2 (BioGRID) [PMID 33961781]; SMARCD3 (BioGRID) [PMID 33961781]; SNRPC (IntAct/BioGRID) [PMID 25416956, 31515488]; SS18L1 (IntAct/BioGRID) [PMID 21516116, 25416956]; STRIP1 (BioGRID) [PMID 33961781]; SUPT6H (BioGRID) [PMID 33961781]; TAX1BP1 (IntAct/BioGRID) [PMID 25416956, 32296183]; TFAP2D (IntAct/BioGRID) [PMID 32296183]; TFG (IntAct/BioGRID) [PMID 32296183]; TIAL1 (IntAct/BioGRID) [PMID 32296183]; TJP1 (BioGRID) [PMID 33961781]; TNIP1 (IntAct/BioGRID) [PMID 25416956]; TNK1 (IntAct/BioGRID) [PMID 32296183]; TOLLIP (IntAct/BioGRID) [PMID 32296183]; TP53BP2 (BioGRID) [PMID 33961781]; TRIM25 (BioGRID) [PMID 29117863]; TULP4 (BioGRID) [PMID 33961781]; UBA52 (IntAct/BioGRID) [PMID 32296183]; UBAC1 (IntAct/BioGRID) [PMID 32296183].
FAM168A interacts with UBASH3B (IntAct/BioGRID) [PMID 21516116, 25416956, 31515488]; UBB (BioGRID) [PMID 32296183]; UBC (IntAct/BioGRID) [PMID 32296183]; UBE2V1 (IntAct/BioGRID) [PMID 25416956, 31515488]; UBQLN2 (IntAct/BioGRID) [PMID 32296183]; UBXN6 (IntAct/BioGRID) [PMID 32296183]; UBXN7 (IntAct/BioGRID) [PMID 32296183]; URI1 (BioGRID) [PMID 33961781]; USP24 (BioGRID) [PMID 33961781]; USP6NL (BioGRID) [PMID 33961781]; USP9X (BioGRID) [PMID 33961781]; VIRMA (BioGRID) [PMID 29507755]; VPS37C (IntAct/BioGRID) [PMID 25416956]; WBP2 (BioGRID) [PMID 33961781]; WWP1 (BioGRID) [PMID 33961781]; WWP2 (IntAct/BioGRID) [PMID 25071155, 26186194, 28514442, 31048545, 33961781]; YOD1 (IntAct/BioGRID) [PMID 32296183]; YTHDF1 (IntAct/BioGRID) [PMID 32296183].